Organism: Homo sapiens
Source: Enrichr library Tabula Sapiens
Set type: marker genes of a cell type
Resource: https://tabula-sapiens-portal.ds.czbiohub.org/

Genes (100):
- BTG1 (BTG anti-proliferation factor 1)
- RPL21 (ribosomal protein L21)
- FTH1 (ferritin heavy chain 1)
- H3-3B (H3.3 histone B)
- RPS11 (ribosomal protein S11)
- TMSB4X (thymosin beta 4 X-linked)
- RPS6 (ribosomal protein S6)
- RPS24 (ribosomal protein S24)
- TXNIP (thioredoxin interacting protein)
- PFN1 (profilin 1)
- RPL28 (ribosomal protein L28)
- RPS4X (ribosomal protein S4 X-linked)
- RPL34 (ribosomal protein L34)
- RPL37A (ribosomal protein L37a)
- RPL26 (ribosomal protein L26)
- MT-ND1 (mitochondrially encoded NADH dehydrogenase 1)
- RPS9 (ribosomal protein S9)
- RPS13 (ribosomal protein S13)
- MT-ND2 (mitochondrially encoded NADH dehydrogenase 2)
- JUND (JunD proto-oncogene, AP-1 transcription factor subunit)
- RPS2 (ribosomal protein S2)
- EIF1 (eukaryotic translation initiation factor 1)
- RPL23A (ribosomal protein L23a)
- RPSA (ribosomal protein SA)
- RPL8 (ribosomal protein L8)
- RPL35 (ribosomal protein L35)
- UBA52 (ubiquitin A-52 residue ribosomal protein fusion product 1)
- RPL5 (ribosomal protein L5)
- RPS23 (ribosomal protein S23)
- RPL14 (ribosomal protein L14)
- MT-ATP6 (mitochondrially encoded ATP synthase 6)
- CYBA (cytochrome b-245 alpha chain)
- HLA-B (major histocompatibility complex, class I, B)
- RPS3A (ribosomal protein S3A)
- HLA-C (major histocompatibility complex, class I, C)
- RPL11 (ribosomal protein L11)
- RPLP1 (ribosomal protein lateral stalk subunit P1)
- CCL4 (C-C motif chemokine ligand 4)
- MT-ND3 (mitochondrially encoded NADH dehydrogenase 3)
- SH3BGRL3 (SH3 domain binding glutamate rich protein like 3)
- RPL18A (ribosomal protein L18a)
- RPS16 (ribosomal protein S16)
- MT-CYB (mitochondrially encoded cytochrome b)
- RPS26 (ribosomal protein S26)
- RPS27A (ribosomal protein S27a)
- HLA-E (major histocompatibility complex, class I, E)
- RPL35A (ribosomal protein L35a)
- CALM1 (calmodulin 1)
- RPL3 (ribosomal protein L3)
- RPS29 (ribosomal protein S29)
- RPLP2 (ribosomal protein lateral stalk subunit P2)
- EEF1A1 (eukaryotic translation elongation factor 1 alpha 1)
- RPL12 (ribosomal protein L12)
- NKG7 (natural killer cell granule protein 7)
- RPL41 (ribosomal protein L41)
- RPL6 (ribosomal protein L6)
- B2M (beta-2-microglobulin)
- RPL10A (ribosomal protein L10a)
- S100A4 (S100 calcium binding protein A4)
- RPS14 (ribosomal protein S14)
- RPL32 (ribosomal protein L32)
- MT-CO1 (mitochondrially encoded cytochrome c oxidase I)
- RPS18 (ribosomal protein S18)
- RPS28 (ribosomal protein S28)
- RPS3 (ribosomal protein S3)
- RPL39 (ribosomal protein L39)
- RPS21 (ribosomal protein S21)
- RPL29 (ribosomal protein L29)
- RPS19 (ribosomal protein S19)
- PTMA (prothymosin alpha)
- RPS7 (ribosomal protein S7)
- RPL18 (ribosomal protein L18)
- RPS8 (ribosomal protein S8)
- CXCR4 (C-X-C motif chemokine receptor 4)
- RPS15 (ribosomal protein S15)
- RPL7A (ribosomal protein L7a)
- RPS25 (ribosomal protein S25)
- RPS15A (ribosomal protein S15a)
- TPT1 (tumor protein, translationally-controlled 1)
- MT-CO2 (mitochondrially encoded cytochrome c oxidase II)
- SRGN (serglycin)
- RPL36 (ribosomal protein L36)
- RPS27 (ribosomal protein S27)
- MT-ND4 (mitochondrially encoded NADH dehydrogenase 4)
- TMSB10 (thymosin beta 10)
- HSP90AA1 (heat shock protein 90 alpha family class A member 1)
- ZFP36L2 (ZFP36 like 2 zinc finger CCCH-type)
- RPL15 (ribosomal protein L15)
- FAU (FAU ubiquitin like and ribosomal protein S30 fusion)
- RPL9 (ribosomal protein L9)
- GNLY (granulysin)
- HLA-A (major histocompatibility complex, class I, A)
- FTL (ferritin light chain)
- RPL19 (ribosomal protein L19)
- MT-CO3 (mitochondrially encoded cytochrome c oxidase III)
- HSP90AB1 (heat shock protein 90 alpha family class B member 1)
- RPL30 (ribosomal protein L30)
- RPL13A (ribosomal protein L13a)
- RPL37 (ribosomal protein L37)
- GZMB (granzyme B)

Gene set: Fat-nk Cell
